microRNA set: PSMB7
Species: Homo sapiens
Database: miEAA, miRTarBase mature

microRNAs (7):
hsa-miR-18a-3p, hsa-miR-26b-5p, hsa-miR-3180-5p, hsa-miR-3194-5p, hsa-miR-520a-5p, hsa-miR-525-5p, hsa-miR-615-3p
